Organism: Homo sapiens
Source: Probes & Drugs

Targets (5):
- GAA (alpha glucosidase): biochemical pActivity 5.1
- GBA1 (glucosylceramidase beta 1): biochemical pActivity 6.27; cellular pActivity 5.25
- GBA2 (glucosylceramidase beta 2): biochemical pActivity 8.15; cellular pActivity 8.52
- PDGFB (platelet derived growth factor subunit B): biochemical pActivity 6.4
- UGCG (UDP-glucose ceramide glucosyltransferase): biochemical pActivity 5.8; cellular pActivity 5.4

Compound: N-Nonyldeoxynojirimycin
